GO term: negative regulation of actin filament depolymerization
Species: Macaca mulatta
Database: Gene Ontology annotations
Description: Any process that stops, prevents, or reduces the frequency, rate or extent of actin depolymerization.
Identifier: GO:0030835
Synonyms: actin filament stabilization; down regulation of actin filament depolymerization; down-regulation of actin filament depolymerization; downregulation of actin filament depolymerization; negative regulation of actin depolymerization
Parent terms: is a regulation of actin filament depolymerization; is a negative regulation of cytoskeleton organization; is a negative regulation of protein depolymerization; is a negative regulation of supramolecular fiber organization
Regulates: negatively regulates actin filament depolymerization
Child terms with annotated genes: actin filament capping (25)
Aspect: biological process
Evidence codes: IBA biological aspect of ancestor; IEA electronic annotation

Genes annotated directly (4):
- CERS5 (ceramide synthase 5): involved in, IEA
- PIK3CA (phosphatidylinositol-4,5-bisphosphate 3-kinase catalytic subunit alpha): involved in, IEA
- PLEKHH2 (pleckstrin homology, MyTH4 and FERM domain containing H2): involved in, IBA; IEA
- SWAP70 (switching B cell complex subunit SWAP70): involved in, IEA

Further genes annotated to more specific terms (25):
TLR9, CAPZA2, VILL, EPS8, GSN, TMOD2, LOC695267, TMOD3, AVIL, CAPZB, LMOD1, TMOD4, LMOD2, ADD1, TMOD1, VIL1, TWF1, CAPG, LMOD3, ADD2, CAPZA3, CAPZA1, ADD3, SCIN, FLII
